# E2F1 (E2F transcription factor 1)

Organism: Homo sapiens
Source: ChEA3 tissue library, retina
Content: genes co-expressed with the factor in samples of this tissue

Co-expressed genes (300):
LIG1, PCNT, MCM5, FANCI, GINS2, CDC45, NUSAP1, RANBP1, NUP85, HAUS5, C21orf58, KIF22, NOP56, MCM3, TYMS, UHRF1, TICRR, FANCB, ZWINT, PIMREG, MCM6, EIF4A1, MCM7, HDGF, KIFC1,
GMNN, FANCG, CHAF1A, CSE1L, SRSF1, TOP2A, NUP88, NCAPD3, DDX39A, ILF2, RFC4, HROB, DKC1, CBX2, SRSF2, KIF4A, CENPO, ACLY, NUP50, CDC6, BRME1, KPNA2, ATAD2, PRC1, HDHD5,
HNRNPL, AURKB, UBE2T, UBE2C, DTL, MPP3, MGME1, RMI2, BRIP1, HNRNPAB, EME1, POLA1, SPAG5, PPIA, HASPIN, MCM4, GTSE1, JPT1, NONO, DDX11, ILF3, POLD1, FANCA, DNMT1, BRCA1,
POLE, UNG, H2AZ1, POLE3, RAD54L, RBL1, CNTROB, POLG, CSTF2, ERCC6L, TPX2, BAZ1B, CDC25A, SMC4, RRM2, BLM, JPT2, CDCA7, RFC5, GINS1, RFWD3, CCHCR1, CPSF4, NCAPG, SMC1A,
WDR76, KPNB1, DSN1, ZNF887P, TOPBP1, PSMC3IP, KNL1, NUP205, PPM1G, XRCC6, CCNF, LMNB2, RNASEH2A, NCAPG2, MKI67, TIMELESS, BUB1B, EIF4A3, ZNF8-ERVK3-1, ZBED4, PFAS, ZNF367, CENPT, MCM8, MSH6,
RTEL1, LMNB1, NCAPD2, MCM2, TTI1, NCAPH, PLCXD1, DCLRE1B, ZWILCH, NUF2, SRSF9, NUP62, SRSF7, RFC2, KIF23, NEMP1, CKAP5, ACTR5, FEN1, HMGB3, SCML2, OIP5, DONSON, CDK1, SNRNP70,
EXO1, CENPF, KIF15, KIF18B, LRRC45, CDK2, TROAP, NDC80, CDT1, TIMCC, JADE3, DHFR, MCM3AP, CENPA, CCNB1, TCF3, BRD9, PLK4, SRRT, TCF19, LEMD2, MCMBP, CDCA4, MYO19, FANCE,
SPC24, ASF1B, MED1, ODF2, FTSJ1, TENT4A, HIC2, SMC2, RACGAP1, CKAP2L, CDC25C, EZH2, ECT2, KMT5C, DNAJC9, CCNE1, ERCC3, LLGL1, ACBD6, PCNA, RCC2, SSRP1, GART, CCNB2, DIDO1,
UBE2I, TEDC2, WDR4, PSMB2, HMGB2, MAZ, TRAIP, PRIM2, WRAP53, ZNF749, HDAC1, FANCC, LSM14B, CCT7, C18orf54, UBTF, AC004381.6, EFL1, RECQL4, TUBB, CKAP2, SF3A3, SNRPA, KIF14, CCT5,
ATAD5, CENPI, POLD3, BUB1, ACACA, CCT8, ANKFY1, SAE1, SNRPB, PHF6, KNSTRN, TRIP13, POLG2, CDCA8, RDM1, DPF1, XRN2, MTCL2, PSMA4, PDCD5, MIS18A, CNOT9, DGCR8, CENPN, ARHGAP11A,
NFATC2IP, ZNF587B, POLA2, LIG3, PA2G4, E2F2, CHEK1, ASPM, FAM110A, RAD18, CENPV, RPSA, NCAPH2, BLTP2, GTF2H4, SMPD4, TRAF4, TACC3, NEK2, HAUS7, CDCA5, CAMKK2, KIF11, SAPCD2, PBX4,
DSCC1, GOLGA2P7, RAD51AP1, PRDM15, STAG3L5P, IPO9, TGIF2, MYBL2, PLCG1, HJURP, VSIG10, HEATR1, DDX23, FBXO5, CIP2A, HELLS, FDPS, IQGAP3, TRIM28, PTCH2, TOP3B, LBR, DDX39B, GCN1, GIGYF1
